KP1NL-pancreas
Homo sapiens, Enrichr library Achilles fitness

Set type: genes whose shRNA knockdown changes the fitness of a cancer cell line more than in other lines
Resource: http://www.broadinstitute.org/achilles

Fitness increased (31):
CRADD, RAD9A, RICTOR, MYEF2, PSMC4, CRYBB2, MAD1L1, HLA-DMB, RRM1, SLC37A1, BAZ1A, CWC15, INSM2, PLPP4, MAPRE2, ST8SIA2, PDCD1LG2, ERBIN, RGS9, STK17B, EIF3F, CLEC4F, S1PR3, CASP14, ATP2C1,
SMC1A, SNRPE, KRT6A, MAP7D1, ZNF624, EGLN1

Fitness decreased (69):
- NUP54 (nucleoporin 54)
- POU5F1B (POU class 5 homeobox 1B)
- COX8A (cytochrome c oxidase subunit 8A)
- NKX2-5 (NK2 homeobox 5)
- TOMM40 (translocase of outer mitochondrial membrane 40)
- MED30 (mediator complex subunit 30)
- AP4S1 (adaptor related protein complex 4 subunit sigma 1)
- ATP5F1A (ATP synthase F1 subunit alpha)
- CXCR6 (C-X-C motif chemokine receptor 6)
- ZNF208 (zinc finger protein 208)
- RAB17 (RAB17, member RAS oncogene family)
- LMNA (lamin A/C)
- PCDHGC3 (protocadherin gamma subfamily C, 3)
- COX4I1 (cytochrome c oxidase subunit 4I1)
- RNF149 (ring finger protein 149)
- HNRNPH3 (heterogeneous nuclear ribonucleoprotein H3)
- PRPF18 (pre-mRNA processing factor 18)
- SLC25A27 (solute carrier family 25 member 27)
- CHD2 (chromodomain helicase DNA binding protein 2)
- PIP4K2C (phosphatidylinositol-5-phosphate 4-kinase type 2 gamma)
- TONSL (tonsoku like, DNA repair protein)
- MS4A7 (membrane spanning 4-domains A7)
- NUP58 (nucleoporin 58)
- PRPF38B (pre-mRNA processing factor 38B)
- ATP5F1C (ATP synthase F1 subunit gamma)
- RHOB (ras homolog family member B)
- PDE4DIP (phosphodiesterase 4D interacting protein)
- CAND1 (cullin associated and neddylation dissociated 1)
- POU5F1 (POU class 5 homeobox 1)
- PTPRF (protein tyrosine phosphatase receptor type F)
- SRPRA (SRP receptor subunit alpha)
- WBP11 (WW domain binding protein 11)
- TAS2R50 (taste 2 receptor member 50)
- RAN (RAN, member RAS oncogene family)
- PIK3R1 (phosphoinositide-3-kinase regulatory subunit 1)
- SRSF2 (serine and arginine rich splicing factor 2)
- PCDHA11 (protocadherin alpha 11)
- SATL1 (spermidine/spermine N1-acetyl transferase like 1)
- DDX19B (DEAD-box helicase 19B)
- HRK (harakiri, BCL2 interacting protein)
- PCBP1 (poly(rC) binding protein 1)
- NUP214 (nucleoporin 214)
- GTPBP3 (GTP binding protein 3, mitochondrial)
- HMOX2 (heme oxygenase 2)
- IGF2BP1 (insulin like growth factor 2 mRNA binding protein 1)
- TRIM49 (tripartite motif containing 49)
- POLR3B (RNA polymerase III subunit B)
- RUNDC3A (RUN domain containing 3A)
- SLC6A4 (solute carrier family 6 member 4)
- MED9 (mediator complex subunit 9)
- PSME1 (proteasome activator subunit 1)
- PCDHB4 (protocadherin beta 4)
- TIPE2 (TNF alpha induced protein 8 like 2)
- ACTRT3 (actin related protein T3)
- AKR1C3 (aldo-keto reductase family 1 member C3)
- S1PR5 (sphingosine-1-phosphate receptor 5)
- RNASE4 (ribonuclease A family member 4)
- CRMP1 (collapsin response mediator protein 1)
- TIRAP (TIR domain containing adaptor protein)
- PSMB3 (proteasome 20S subunit beta 3)
- MBD1 (methyl-CpG binding domain protein 1)
- HAUS1 (HAUS augmin like complex subunit 1)
- HELLS (helicase, lymphoid specific)
- GPS1 (G protein pathway suppressor 1)
- CSF1 (colony stimulating factor 1)
- SLC51B (SLC51 subunit beta)
- PPP6C (protein phosphatase 6 catalytic subunit)
- NUTF2 (nuclear transport factor 2)
- FRAS1 (Fraser extracellular matrix complex subunit 1)
